# CACNB2

Organism: Homo sapiens
Source: miEAA, miRTarBase mature

microRNAs (35):
hsa-miR-4635 hsa-miR-2052 hsa-miR-2110 hsa-miR-6857-5p hsa-miR-19a-5p hsa-miR-203b-3p hsa-miR-8087 hsa-miR-4667-3p hsa-miR-19b-2-5p hsa-miR-7158-3p hsa-miR-26b-5p hsa-miR-6790-3p hsa-miR-4260 hsa-miR-548u hsa-miR-378a-5p hsa-miR-19b-1-5p hsa-miR-208b-3p hsa-miR-6763-5p hsa-miR-640 hsa-miR-6810-5p hsa-miR-208a-3p hsa-miR-125a-3p hsa-miR-7161-5p hsa-miR-6865-3p hsa-miR-764
hsa-miR-6821-3p hsa-miR-4450 hsa-miR-5572 hsa-miR-16-5p hsa-miR-450a-2-3p hsa-miR-4680-5p hsa-miR-3150a-3p hsa-miR-3934-5p hsa-miR-5193 hsa-miR-186-3p
